cellular response to radiation (GO:0071478)
Caenorhabditis elegans, WormEnrichr library GO Biological Process GeneRIF

Set type: genes linked to the term through PubMed papers that mention both

Genes (15):
abcf-3, age-1, akt-1, cep-1, cpr-4, daf-16, daf-2, gcn-1, gur-3, let-7, lite-1, pch-2, seb-3, skn-1, ztf-8
